Organism: Pseudomonas aeruginosa PAO1
Source: Gene Ontology annotations
Aspect: molecular function
Evidence codes: IBA biological aspect of ancestor; IDA direct assay; IEA electronic annotation

Genes annotated directly (3):
- dsdA: enables, IDA PMID:26957519; IEA; IBA
- PA2683 (serine/threonine dehydratase): enables, IBA
- PA5326 (hypothetical protein): enables, IBA

GO term: D-serine ammonia-lyase activity
Catalysis of the reaction: D-serine = pyruvate + NH4+.
Identifier: GO:0008721
Parent terms: is a ammonia-lyase activity
